HP_STOOPED_POSTURE
Homo sapiens, MSigDB 2026.2.Hs, Human Phenotype Ontology

Stooped posture. A habitual positioning of the body with the head and upper back bent forward. []

Exact source: HP:0025403

Members (12):
TK2, ATP13A2, COL12A1, ACBD6, SLC18A2, RRM1, MECP2, SYNJ1, WARS2, TOP3A, POLG, TMEM106B
